Organism: Homo sapiens
Source: ChEA3 tissue library, cervix
Content: genes co-expressed with the factor in samples of this tissue

Co-expressed genes (300):
ZNF493, ZNF891, ZNF506, PGM5P2, ZNF850, MCF2L2, ZNF490, EFCAB11, DISP2, ZNF382, YIPF4, MDM2, NMNAT1, NDUFV3, DNAL1, ZNF765, FBXO48, ZNF26, DRAXIN, SAG, MED28, RAD51C, ELAPOR1, ALDH6A1, ABRAXAS1,
TRMT9B, CA5B, ZNF791, ERCC4, ZNF546, GPALPP1, SPATA17, ZNF557, CTD-2245F17.3, USHBP1, PIK3C3, FSD2, SLITRK5, CCR4, ZNF321P, ATCAY, ITIH5, TTYH1, NT5DC3, RASGRP3, SLC35E3, HELB, INPP5B, ZNF264, RPS6KA5,
ZNF780B, RNFT2, DRC8, EFCAB12, SAMD5, ZNF774, ZNF844, CRYZL1, TRAPPC2, ZNF397, ZNF268, ZNF383, HNRNPA1P54, FLT3LG, CDKAL1, LIN28A, ZNF747, PCBD2, MYO9A, CALCOCO2, XKR4, PPP5D1P, SLC28A2, MRPS17P1, ZNF566,
TMEM116, EYS, TMEM68, NUDT6, ZNF788P, IYD, LRRC74B, CROCCP3, ZBTB8A, MITD1, HIF3A, DAPK2, ZNF568, PLCE1, MS4A2, ZBTB8B, SLC3A1, SPN, SUZ12P1, DACT3, NANOG, ZBTB3, ZNF793, INO80C, ARIH1,
ZFP14, MMACHC, KCNMB1, HYKK, FRMPD1, CEP43, THAP6, ZCCHC4, DUSP28, PEAK3, SAMD3, ZNF430, RRN3P1, TSLIG1, LRRC57, PGBD4, SCRG1, ZKSCAN3, ZNF556, SSTR2, DLEU1, ZNF419, CORIN, TNFRSF9, RP11-307A17.2,
VPS26C, CYP20A1, SCIMP, BTBD9, ZNF70, WDR31, SLC60A2, RP11-111M22.2, NICN1, SLC24A4, RAD52, PIAS2, ACVR2A, NPFFR1, SLC30A7, TCEANC2, TSPAN10, SLC35A3, FRRS1L, BCDIN3D, ADCY2, RSKR, CRX, ZNF234, STXBP4,
RP11-270M14.1, RP11-15G8.1, KIN, ZNF708, RPLP0P2, NOL9, RYR3, ZNF347, PCDH9, CYB5A, C3orf62, RPP14, CD47, ZC3H8, SANBR, ZNF320, ZBTB25, ZNF431, IL12RB1, AICDA, NKAP, ZNF273, GTF2IRD2, DMAC2L, VRK3,
KAT7, CFAP92, C2orf92, ZNF529, RP11-91I11.1, SIGLEC10, HCAR1, TMPRSS11BNL, NDUFB1, DFFB, XPNPEP3, ST8SIA1, GLB1L3, AP006285.1, AP006285.2, MYH7B, ZNF713, RSRC1, CHST12, NLRC3, SCYL3, PLXDC1, DUSP19, SLC11A1, HYCC2,
DPPA4, ARHGEF26, REXO1L1P, GCC2, ZNF519, ZNF665, ZNF660, NAIP, KLRD1, RRN3P3, VMAC, CD33, TTC7B, PDLIM3, CMB9-22P13.1, GFAP, CCDC200, ACSL6, SCAND2P, ZNF814, ZNF766, AFF3, TSLIG3C, RPS27P12, STX3,
F2RL3, ZNF226, ALDH2, LSP1P3, OR5AC4P, OR5AK2, RP11-748L13.7, SIGLEC20P, TRAV28, USP9YP14, OR10Q2P, OR14K1, TRGVA, OR5AN2P, ZNF200, AARD, MORN3, ZNF385C, MRPL42, PARD6B, ZNF345, CICP27, LYRM7, DNAJC24, IGLC6,
RP11-507J18.1, ZNF605, PIGB, PLEKHA3, CYP3A5, GSDMA, CCDC30, PLIN5, DNASE1, EPC1, RP11-472F19.1, DDX25, KRT42P, KCNB1, IL5RA, CATSPERG, SNX22, KLLN, PCDHB11, KCNJ3, ENTPD1, LRRC36, COX6B1P1, IBA57, A1BG,
RPS20P22, MARVELD3, FAM221A, GEMIN6, ALG14, C2orf81, GABBR2, GABPB2, COMP, DNAAF10, ZNF527, MAPKAPK5, USP8, OR7E25P, BAZ2B, RNF125, CCDC170, EYA1, ZNF785, RPS27L, RP11-38O23.4, GPR85, SEC14L6, NEK5, HOOK3

Transcription factor: ZNF283 (zinc finger protein 283)
